Organism: Homo sapiens
Source: miEAA, GO Annotations indirect mature

microRNAs (20):
hsa-miR-6803-5p, hsa-miR-4443, hsa-miR-1275, hsa-miR-1265, hsa-miR-1255b-5p, hsa-miR-2392, hsa-miR-6797-5p, hsa-miR-6752-5p, hsa-miR-1255a, hsa-miR-1249-5p, hsa-miR-6751-5p, hsa-miR-6835-5p, hsa-miR-6842-5p, hsa-miR-6515-5p, hsa-miR-3177-3p, hsa-miR-744-5p, hsa-miR-4665-5p, hsa-miR-7109-5p, hsa-miR-7110-5p, hsa-miR-3663-3p

microRNA set: L-xylulose reductase (NADP+) activity (GO:0050038)
